Organism: Mus musculus
Source: UniBind robust binding sites (part 6 of 9)
Method: ChIP-seq peaks with a well-placed motif match, within 1000 bases of a transcription start site; from most of the collection's experiments

Genes with a site, most supported first, continued:
2610008E11Rik, Cimap1d, Tpgs1, Gm48495, Elane, Kiss1r, R3hdm4, Cbarp, Pcsk4, Reep6, ENSMUSG00000089228, Adat3, Scamp4, Btbd2, ENSMUSG00000083808, Dapk3, Tbxa2r, Fzr1, Celf5, Gm47697, Gna11, Sirt6, AU041133, ENSMUSG00000112110, Fhl4,
Tmem263, Abtb3, Gm48465, Nup37, Parpbp, Gnptab, Ikbip, Apaf1, ENSMUSG00000098526, ENSMUSG00000099307, Nedd1, Gm49783, Mir7688, Lta4h, Ntn4, Nudt4, ENSMUSG00000112439, Gm47671, ENSMUSG00000112289, Gm47708, ENSMUSG00000080347, Atp2b1, Poc1b, ENSMUSG00000055108, ENSMUSG00000112544,
Rlig1, Gm48205, E2f7, ENSMUSG00000112246, ENSMUSG00000097185, Atxn7l3b, Lgr5, ENSMUSG00000112242, Hmga2, ENSMUSG00000112871, Gm36208, Avil, Os9, Gm23664, ENSMUSG00000092384, LOC139637967, Inhbc, Shmt2, Nxph4, Gls2, Cnpy2, Erbb3, Gm25494, Gm31793, Eif4enif1,
Patz1, Gm11947, Smtn, Gm11951, Morc2a, Tug1, Sec14l2, Tbc1d10a, Lif, Gm11961, Rasl10a, Kremen1, Dbnl, Ykt6, Ccdc201, Upp1, Grb10, Fbxo48, Eldr, Plek, ENSMUSG00000104244, Rab1a, Otx1, ENSMUSG00000082576, Zrsr1,
Papolg, ENSMUSG00000084769, ENSMUSG00000032985, Ccdc88a, Gm12092, Gm8098, Cimip6, ENSMUSG00000087474, Rhbdf1, Hbq1b, Ubtd2, Efcab9, Npm1, Ranbp17, Lncucc1, Wwc1, Mir146, Gm12148, Clint1, Adam19, Gm25296, Gm12185, Tgtp1, Or2o1, Sqstm1,
Mgat4b, Rufy1, Zfp454, Zfp354b, Zfp354a, Cdkl3, Aff4, Kif3a, A430108G06Rik, P4ha2, Ccdc69, Slc36a3os, Gemin5, Gm12252, 1810065E05Rik, Or2t43, Zfp39, ENSMUSG00000086063, Zfp867, Myo15a, Flii, Trpv2, ENSMUSG00000077457, ENSMUSG00000085762, Fbxw10,
Glp2r, C78197, Ctc1, ENSMUSG00000072809, Vamp2, Rnf227, ENSMUSG00000081333, Chrnb1, Slc2a4, Dlg4, Mir7115, Gltpd2, Pld2, ENSMUSG00000072768, Gm12319, Nlrp1b, 9230020A06Rik, Pimreg, Ube2g1, Atp2a3, Ncbp3, Tax1bp3, Emc6, Aspa, Ccdc92b,
ENSMUSG00000093164, Pafah1b1, Mettl16, Mir132, Mir212, 1700016P03Rik, Gm12336, ENSMUSG00000109715, Ssh2, Ankrd13b, Trp53i13, Gm12733, Dhrs13os, Unc119, Slc13a2, Sarm1, Tmem97, Nlk, Nos2, ENSMUSG00000070354, Evi2a, Rab11fip4os2, Mir193a, Adap2, Ccl8,
ENSMUSG00000081828, Rad51d, Slfn10, Rasl10b, Ccl3, Wfdc17, Hnf1b, Dusp14, Acaca, Appbp2, Tbx2, 2610027K06Rik, Gm26439, Trim37, Gm11491, Rad51c, Tex14, ENSMUSG00000088184, Ccdc182, 4930556N13Rik, ENSMUSG00000077706, Mmd, H1f9, Samd14, Dlx4,
Fam117a, Spop, Zfp652os, Gm11534, Calcoco2, Hoxb5, ENSMUSG00000075589, Hoxb2, Snx11, Npepps, Gm11592, Srcin1, Mllt6, Ormdl3, Gjd3, ENSMUSG00000077285, Krtap16-1, Gm52966, Krt35, Krt16, Nt5c3b, Ezh1, Vps25, ENSMUSG00000076227, ENSMUSG00000082478,
Tmem106a, ENSMUSG00000065251, Ubtf, Bloodlinc, Ccdc43, ENSMUSG00000086162, Plekhm1, Mettl2, Mrc2, LOC115487808, Gh, Gm11706, ENSMUSG00000081360, Slc16a6, Gm22378, Abca9, ENSMUSG00000085985, Sstr2, 1700092K14Rik, Btf3-ps13, Cd300lb, Cd300ld, Cd300c2, Jpt1, Tsen54,
Wbp2, Evpl, ENSMUSG00000064588, Gm11742, Ube2o, ENSMUSG00000054418, Gm11737, Lgals3bp, Engase, Mir1932, Cep131, Pde6g, Rac3, Slc16a3, Wdr45b, Fn3krp, Dnmt3aos, Efr3b, Adcy3, Gm31938, Klhl29, 2810032G03Rik, ENSMUSG00000112694, BC106175, Rhob,
Sdc1, ENSMUSG00000096940, ENSMUSG00000042976, Osr1, Gm48793, ENSMUSG00000113275, Cyria, Trib2, ENSMUSG00000097580, Gm48605, ENSMUSG00000113093, Hpcal1, Klf11, Cys1, Mboat2, 2900060N12Rik, Gm47713, Mir6538, Allc, Rnaseh1, Trappc12, Gm31508, Tmem18, Sh3yl1, Acp1,
Fam110c, Lamb1, ENSMUSG00000052376, Arl4a, Arl4aos, Gm43517, Dtd2, ENSMUSG00000064489, Egln3, Gm10465, Gm40884, Cfl2, ENSMUSG00000113209, Mbip, Gm37291, Trappc6b, Gm527, Gm6316, F730035M05Rik, ENSMUSG00000084463, Gm47555, Gm48143, Six4, Cdc50b, Syne2,
Zbtb1, Gm48224, Vti1b, Dcaf5, ENSMUSG00000044062, Plekhd1, Map3k9, ENSMUSG00000113303, Dnal1, Bbof1, D030025P21Rik, Gm26531, Gpatch2l, ENSMUSG00000091942, ENSMUSG00000088403, ENSMUSG00000064412, Galc, Gpr65, Gm47116, Gm47132, Gm26839, Kcnk13, Gm10432, Gm48381, Ttc7b,
ENSMUSG00000097160, Tc2n, Trip11, ENSMUSG00000093579, Itpk1, Ifi27l2a, Serpina10, Serpina1d, ENSMUSG00000086432, Atg2b, Gskip, Ccdc85c, Mir667, ENSMUSG00000113361, Tecpr2, Cinp, Ankrd9, Jag2, ENSMUSG00000097476, Ighd1-1, ENSMUSG00000094787, ENSMUSG00000096150, 2810429I04Rik, Tasor2, Asb13,
Akr1c19, Akr1c20, Pitrm1, Gm28155, Gm48871, Gpr137b, Gm48783, Gli3, ENSMUSG00000097806, B230303A05Rik, Rala, ENSMUSG00000113528, Pgbd1, ENSMUSG00000085788, Zkscan4, H3c10, H2bc22, H2ac22, ENSMUSG00000106281, ENSMUSG00000105839, Prss16, H2bc12, Abt1, ENSMUSG00000105109, H3c6,
Carmil1, Gm11341, ENSMUSG00000113216, Sox4, ENSMUSG00000098266, D930007J09Rik, Serpinb1c, Gm47065, Slc22a23, Prpf4b, ENSMUSG00000113170, Gm48767, Gm49351, Riok1, Cage1, Dsp, ENSMUSG00000103789, Gm48056, Slc35b3, ENSMUSG00000096932, Ofcc1, Gm8352, Rps17-ps1, Tmem170b, Gm33195,
Gm34276, Gm47523, Nhlrc1, Diras2, 9530014B07Rik, ENSMUSG00000025867, Tspan17, Lman2, Mir6943, Pdlim7, Cxcl14, Gm48441, Rpl13-ps2, Golm1, ENSMUSG00000080666, Zfp712, ENSMUSG00000114516, 1700100L14Rik, ENSMUSG00000113909, Gm46430, ENSMUSG00000081816, Arsk, Skic3, Nr2f1os, Arrdc3,
Gm29540, Msh3, Dhfr, Cmya5, F2r, ENSMUSG00000113379, ENSMUSG00000114425, Gm41030, Gm34388, ENSMUSG00000097828, Gm24261, Ccdc125, Ccnb1, Gm29502, ENSMUSG00000114717, ENSMUSG00000114846, Nln, Nt5el, Ercc8, Ndufaf2, Gm30747, Rab3c, Setd9-ps, Map3k1, ENSMUSG00000114715,
Snx18, ENSMUSG00000093072, ENSMUSG00000086709, Zbtb35, Tcstv4, LOC139441152, ENSMUSG00000093898, Gm3667, Abhd6, Rpl19-ps4, ENSMUSG00000098694, Nudt13, Dnajc9, Synpo2l, Vcl, Dusp13b, Gm23502, ENSMUSG00000114967, ENSMUSG00000114722, Rps24, Zmiz1, Gm47920, Appl1, Gm35164, Stimate,
Itih4, Itih3, Dnah1, Gm49217, Galnt15, Ercc6, Tmem273, Vstm4, Wdfy4, Gdf2, Glud1, Shld2, Gm48953, A930038B10Rik, Prxl2a, Gm49364, Gm15765, Gm49124, Gm15222, Cdkn3, ENSMUSG00000115410, Gm10371, Gm49132, Mapk1ip1l, Gm49004,
4930538L07Rik, Gm49120, Gm49156, Klhl33, Pnp2, Rnase13, Gm43766, Trav20, Trav23, Trdd1, Traj16, Oxa1l, Cdh24, Gm17606, Efs, Ap1g2, Jph4, Gm23596, Dhrs4, Dhrs1, Nop9, Nynrin, Cbln3, Khnyn, Cma2,
Mcpt-ps1, Parp4, ENSMUSG00000094250, Ift88, Xpo4, ENSMUSG00000090881, Phf11b, Tnfrsf19, Ints6, ENSMUSG00000084465, Prss55, Extl3, Scara5, ENSMUSG00000080432, Stc1, ENSMUSG00000114833, Gm4240, Rb1, Gm6986, Lrrc63, Slc25a30, Ccdc122, Lacc1, Zfp957, Gm9748,
Olfm4, Pcdh17, Diaph3, Scel, Obi1, Uggt2, Gm16835, Gm33299, Gpr18, Clybl, Pcca, Ccdc152, Prkaa1, Gm37743, Gdnf, ENSMUSG00000107344, Gm49240, Mtmr12, Fbxl7, Otulinl, Ctnnd2, Kcns2, Spag1, Grhl2, Gm16136,
Gm16137, Gm35019, Fzd6, ENSMUSG00000097875, Lrp12, Gm49439, Tnfrsf11b, Gm5215, Ccn3, Enpp2, Gm26684, ENSMUSG00000095792, Gm18094, Klhl38, Gm7691, A1bg, Gm49497, Pvt1, ENSMUSG00000098998, Gm17035, Ago2, Gm7908, Gpr20, Arc, Gm9568,
Sack1h, Grina, Hgh1, Catsperq, Gm36245, Csf2rb2, Polr2f, 1700088E04Rik, Gm16575, Cbx7, ENSMUSG00000116125, Syngr1, Grap2, Tnrc6b, Sgsm3, Gm49406, Zc3h7b, Gm49502, Cenpm, ENSMUSG00000098867, ENSMUSG00000118516, Rrp7a, Parvb, Parvg, Rtl6,
Zbed4, Tubgcp6, C230037L18Rik, 4833422M21Rik, Slc38a1, Endou, Rapgef3os1, Or11m3, Gm49449, Tuba1a, Gm49450, Spats2, Gm49483, Smarcd1, Gm17349, Cers5, Smagp, Tmdd1, Tamalin, A330009N23Rik, Krt7, Gm671, Npff, Hoxc10, Hoxc4,
Gm10830, ENSMUSG00000101356, Cmarr, D930007P13Rik, Zfp597, Glis2, Sec14l5, AU021092, Gm25805, ENSMUSG00000093897, Gm49517, Abcc1, Snai2, ENSMUSG00000089861, Top3b, Hic2, Gm49573, Med15, Arvcf, Yeats2, Gm20615, Dvl3, Gm16618, Mir8095, Gm15746,
Gm6640, Gm46545, Gm31814, Gm41434, AU015336, Mb21d2, Opa1, Hes1, Tmem44, Gm49757, Gm49756, Gm49736, Gm536, Lrch3, Slc12a8, Pdia5, Gm49728, Parp14, Fstl1, ENSMUSG00000084602, Lrrc58, Gm17900, Cip2a, Dzip3, Alcam,
Tomm70a, Robo1, Rbm11, Gm45029, ENSMUSG00000116674, Adamts5, Gm49570, ENSMUSG00000116885, Cldn8, Krtap6-2, Gm49704, Olig1, Tmem50b, Dnajc28, Atp5po, ENSMUSG00000087190, Gm23210, Cbr1, Morc3, Sim2, Gm48978, ENSMUSG00000116822, Fam3b, B230307C23Rik, ENSMUSG00000097874,
ENSMUSG00000023795, Gm7043, 3300005D01Rik, Snx9, Dynlt1c, Ezr, Fndc1, Prr18, 4930452A19Rik, Gm16168, Gm37402, Slc22a3, Airn, Pdcd2, Ppp2r1a, Gm49761, Zfp160, Zfp983, ENSMUSG00000117070, Zfp943, Zfp942, Zfp994, Gm7072, Zfp40, Gm16275,
Prss30, Pgp, Tbl3, Cacna1h, Jmjd8, Prr35, Syngap1, Zbtb9, Gm50253, Bak1, Uqcc2, Gm26724, Gm49741, ENSMUSG00000117171, ENSMUSG00000002250, Fance, Gm49839, 1700030A11Rik, Kctd20, ENSMUSG00000117080, Tbc1d22b, Tmem217, Tmem217b, Gm28052, Mdga1,
Gm50245, Gm50222, Akap8, Akap8l, Zfp870, Myo1f, Kank3, Zbtb22, Psmb8, Mir6971, Snord52, Hspa1l, Hspa1a, Ly6g6c, Ly6g5b, D17H6S53E, Gm20522, Gm17705, Aif1, Gm22589, Vars2, Nrm, H2-T23, ENSMUSG00000073405, BC023719,
2410017I17Rik, H2-T7, Trim10, H2-M3, Or1o4, Or14j10, Or14j4, Adgrf2, Mep1a, Dnph1, Rpl7l1, Frs3, Gm25201, Lrfn2, Rftn1, Plcl2, Efhb, Ebi3, Plin5, ENSMUSG00000106418, Dpp9, Mir7b, Rfx2, Cntnap5c, A930002H24Rik,
Rab31, Twsg1, Gm49937, Lama1, ENSMUSG00000117069, Gm41611, Emilin2, Lbh, Lclat1, E330032C10Rik, Yipf4, Gm6276, Rmdn2, Gm33055, Rpl21-ps7, Six3, Gm28528, Nrxn1, Cul2, Gm7400, Mir1893, Gm28529, ENSMUSG00000117359, Mkx, ENSMUSG00000117356,
Cetn1, Gm15956, Ankrd29, Dsg2, Mir6360, ENSMUSG00000117473, Slc25a46, ENSMUSG00000092124, Polr2d, Gm26533, ENSMUSG00000091561, Mir6361, Nme5, Reep2, Spata24, Gm50318, Ecscr, ENSMUSG00000091842, ENSMUSG00000080529, Cystm1, Tmco6, Gm10544, Mir6981, Rnf14, ENSMUSG00000117926,
Dpysl3, Dcp2, ENSMUSG00000103616, Lvrn, Gm49973, Prr16, Gm19466, ENSMUSG00000087597, Megf10, Ctxn3, Slc27a6, Gm23270, Iigp1, Rbm22, Piezo2, Gm50368, Ccbe1, Pmaip1, Spire1, Ldlrad4, Mc5r, ENSMUSG00000117889, Ccdc68, ENSMUSG00000065922, Smad4,
Ska1, F830208F22Rik, Gm50419, Mir6984, Aldh3b3, Grk2, Peli3, Gm54420, Brms1, Rnaseh2c, Rela, Capn1, Snx15, Batf2, Atg2a, ENSMUSG00000052188, Rps6ka4, Kcnk4, Gpr137, Bad, Plcb3, Vegfb, Cox8a, Slc22a26, ENSMUSG00000118280,
Wdr74, Taf6l, Gm50139, Snora57, 1810009A15Rik, Mir5136, Gm49416, Scgb1a1, Mir6993, Syt7, Sdhaf2, Cpsf7, A430093F15Rik, Tmem132a, Ms4a12, Gm45116, Or5a3, Mpeg1, Gm4952, Cep78, C130060C02Rik, Gna14, Gm52981, Trpm3, Gm50136,
Dmrt2, 2610016A17Rik, Cd274, Gm50373, Gm26046, Mbl2, Ifit2, Ifit3b, Gm50173, A830019P07Rik, Rpp30, Fgfbp3, Cyp2c67, Ccnj, Blnk, Slc25a28, BC037704, Cwf19l1, Bloc1s2, Mir5114, Pax2, 4930414N06Rik, ENSMUSG00000117848, Kazald1, Kcnip2,
Ina, Gm50393, Gm50187, Plekhs1, Trub1, Gfra1, Shtn1, Nanos1, ENSMUSG00000081005, Gm13216, Dhtkd1, Gm13293, E030013I19Rik, Pter, Mrc1, Cacnb2, Plxdc2, Gm25147, Gm38383, Gm37139, Nelfb, Grin1, Tmem141, Lcn5, Lcn6,
ENSMUSG00000087612, Lcn9, Pmpca, Entr1, Vav2, Brd3os, Slc27a4, ENSMUSG00000039798, Endog, Nup188, Dolk, Dolpp1, Gm32316, Prrx2, BC005624, Ass1, Gm13442, Uck1, Angptl2, ENSMUSG00000093138, Mvb12b, Pbx3, Gm13448, Gm24905, Gm43128,
Gm43761, Ttll11, Mrrf, Rbm18, Gm13556, Rpl35, ENSMUSG00000098566, Mmadhc, Gm13483, Rnd3, Rbm43, Rif1, Arl5a, A430018G15Rik, Rprm, ENSMUSG00000087040, Slc38a11, Mir6337, Galnt3, Gm28638, Gm38377, Fastkd1, Slc25a12, Sp3, Chn1,
Hoxd9, Nfe2l2, E030042O20Rik, Gm13670, Prkra, Gm14469, Cerkl, Nup35, Tfpi, Selenoh, Med19, Tmx2, Gm28635, Serping1, Kbtbd4, Ndufs3, ENSMUSG00000075036, ENSMUSG00000085261, 4631405J19Rik, Trp53i11, Hsd17b12, Gm13866, Ehf, Elf5, Gm13996,
ENSMUSG00000083495, Lmo2, Cd59b, Tcp11l1, Pax6, ENSMUSG00000084571, Kif18a, Lgr4, ENSMUSG00000096764, Gm22676, Meis2, 4930412B13Rik, Thbs1, Gpr176, Disp2, Knstrn, Bahd1, Rmdn3, Gm14137, Gm25857, Tyro3, Sptbn5, Pla2g4f, Vps39, Cdan1,
Tubgcp4, Ppip5k1, Hypk, Frmd5, Golm2, Gm14019, Slc30a4, 4930583P06Rik, Fbn1, ENSMUSG00000053615, Secisbp2l, Atp8b4, Slc27a2, Gm14010, ENSMUSG00000109931, Snrpb, Slc4a11, ENSMUSG00000086831, AU019990, Chgb, Lrrn4, Jag1, Macrod2, Snrpb2, Bfsp1,
Zfp133-ps, Sstr4, Gzf1, Zfp937, Abhd12, Ninl, Nsfl1c, AA387200, Gm17416, Pofut1, ENSMUSG00000079001, Mapre1, Necab3, E2f1, ENSMUSG00000080880, Mtcl2, Nnat, Gm25187, Top1, Stk4, Sys1, Gm14302, Gm20458, Slc12a5, Cdh22,
Zfp334, Gm14437, Eya2, ENSMUSG00000085274, Gm14268, Gm17096, Ddx27, ENSMUSG00000085914, Gm20431, Peds1, Cebpb, Ripor3, Gm14236, Pard6b, Rab22a, Ppp4r1l-ps, Gm14393, ENSMUSG00000078865, Ppp1r3d, Fam217b, Psma7, Ss18l1, Hrh3, ENSMUSG00000085428, Mir124a-3,
ENSMUSG00000098051, Kcnq2, Rtel1, Zfp512b, Pkia, Gm23592, Hey1, ENSMUSG00000088004, Fabp12, Zfand1, Gm38151, Gm5150, Ythdf3, Cyp7b1, Gyg1, Tnik, Mannr, Gpr160, Mir7008, Zmat3, Usp13, Ccna2, Cetn4, Gm43439, Gm12564,
ENSMUSG00000105516, Ankrd50, ENSMUSG00000105258, Gm37854, Gm5103, Mgarp, Mgst2, ENSMUSG00000102510, Gm30292, Gm20750, Lhfpl6, Gm42901, Exosc8, Alg5, Smad9, Gm26671, Pfn2, Aadac, Gm37589, ENSMUSG00000102564, A330015K06Rik, Lekr1, ENSMUSG00000097968, Ptx3, Lxn,
ENSMUSG00000056023, Rbm46, Plrg1, Gm26771, Gm42813, Mir466k, Lrba, Cd1d1, Lrrc71, ENSMUSG00000093390, Rit1, Fdps, Mir92b, ENSMUSG00000086389, Efna4, ENSMUSG00000097004, Dcst2, Chrnb2, Slc39a1, Slc27a3, Ints3, S100a4, Gm38119, ENSMUSG00000097515, Gm42463,
Selenbp2, Tmod4, Mir8099-1, Tnfaip8l2, Cers2, ENSMUSG00000093424, Gm42578, BC028528, ENSMUSG00000093507, ENSMUSG00000094812, Lix1l, Itga10, Pias3, Gm43073, Sec22b, Gm15999, Vtcn1, Ptgfrn, Gm43135, Gm43241, Gm42678, Tspan2, Tspan2os, Bcas2, Gm27024,
Olfml3, Gm43149, Prok1, ENSMUSG00000106359, Gstm6, ENSMUSG00000087357, Gm25592, Gm43099, Mybphl, Psrc1, Gm12522, ENSMUSG00000105371, Gm43749, S1pr1, Gpr88, Palmd, Ptbp2, Gm10652, Gm42928, Gm42929, Gm43157, Gclm, Dnttip2, Gm43568, Pde5a,
4930447N08Rik, Fabp2, Prss12, ENSMUSG00000105784, ENSMUSG00000104670, ENSMUSG00000105233, Gm43010, Lef1, Arhgef38, ENSMUSG00000097031, Slc9b1, Gm567, Emcn, Gm4861, ENSMUSG00000105396, Gm43447, Mcoln2, Gm10636, Gm16325, Ttll7, ENSMUSG00000105698, Miga1, Gm16232, St6galnac3, Gm38139,
Erich3, Depdc1a, Rbm12b2, Slc26a7, Mir6400, Ccnc, Pou3f2, Klhl32, Epha7, Pm20d2, Gm26049, Fam219a, Arhgef39, Npr2, Reck, Fbxo10, Gm12411, Trim14, Gm16731, ENSMUSG00000098518, Msantd3, Pgap4, Lexis1, Gm12578, Ptgr1,
Gng10, Mup6, ENSMUSG00000096891, ENSMUSG00000095532, ENSMUSG00000083304, Mup-ps20, Tnc, ENSMUSG00000110373, Nfib, Psip1, ENSMUSG00000086413, ENSMUSG00000094498, ENSMUSG00000085835, ENSMUSG00000085710, ENSMUSG00000090718, Dock7, Itgb3bp, Ror1, ENSMUSG00000086385, Jak1, Dynlt5, Gm12718, ENSMUSG00000085581, Glis1, ENSMUSG00000092723,
Zyg11a, Tut4, 8030443G20Rik, Skint2, Gm24045, Tal1, Rad54l, Armh1, Hyi, Tmem125, Ccdc30, Scmh1, Rlf, Ppie, Bmp8a, Rspo1, Csf3r, Eva1b, Gja4, Trim62, Fam167b, Ptp4a2, Ptpru, Gm12992, Gm50475,
Dnajc8, Kdf1, Crybg2, Man1c1, Rsrp1, ENSMUSG00000081136, Asap3, Luzp1, Ephb2, Gm23834, ENSMUSG00000085833, Cdc42, 4933427I22Rik, Necap2, Szrd1, Cplane2, Plekhm2, Fhad1os1, Mir7021, Prdm2, ENSMUSG00000087207, Nppb, Mir7022, Exosc10, Gm13209,
Casz1, Pex14, Kif1b, Gm13071, Slc25a33, Tnfrsf9, Gm23405, Thap3, Rnf207, Lrrc47, ENSMUSG00000086810, Ttc34, Prxl2b, Pank4, Plch2, Faap20, Gabrd, Dvl1, Tnfrsf18, 9430015G10Rik, AW011738, Gatad1, Rundc3b, Abcb1b, Gm5106,
Sema3a, Pclo, Gm52805, Speer4cos, Gnai1, Nup42, Crygn, ENSMUSG00000089475, Prkag2os2, ENSMUSG00000054116, Dpp6, Gm43386, Drc1, Tmem214, Ppm1g, Nrbp1, Gm9970, Yes1, ENSMUSG00000107277, Slc5a1, ENSMUSG00000081618, Hgfac, Lrpap1, Htra3, Tada2b,
Cfap184, Zbtb49, Lyar, Gm42555, Gm42983, Gm42981, Ldb2, Ncapg, 1600023N17Rik, Gm43320, Zcchc4, ENSMUSG00000077696, Tbc1d19, Stim2, Dthd1, Pgcka1, Gm15819, Gm43837, Gm31363, ENSMUSG00000100911, ENSMUSG00000105251, ENSMUSG00000097640, ENSMUSG00000106205, Tmem156, Gm42729,
Gm26725, Gnpda2, Gm42732, ENSMUSG00000087250, Gm15981, Lnx1, Kdr, Cep135, Spmap2l, ENSMUSG00000087541, Igfbp7, Gm34728, Gm24524, Grsf1, Dck, Gm9958, Cxcl2, ENSMUSG00000088949, Naaa, Gm43599, Stbd1, ENSMUSG00000083700, Ccng2, Paqr3, Prdm8,
Bmp3, Coq2, Mrps18c, Helq, Gm43511, Cds1, ENSMUSG00000104684, Spp1, Pkd2, Thoc2l, Gm43423, Glmn, Rpap2, Rpl5, Rps19-ps8, Dgkq, Pgam5, Ddx51, Noc4l, ENSMUSG00000105376, Tpst2, Sgsm1, Sart3, Iscu, Tchp,
Ankrd13a, Gm57857, Hnf1a, Cabp1, Gcn1, Srrm4, Pebp1, Vsig10, ENSMUSG00000072688, Nos1, ENSMUSG00000082365, Gm43052, Gm42930, Ptpn11, Gm42748, Vps29, Rad9b, Ift81, 4932422M17Rik, Mlxip, Mir7647, Kntc1, Rsrc2, Hcar1, Arl6ip4,
Pitpnm2os1, Tmed2, Adgrd1, Gm42588, Clip2, Wbscr25, Bud23, Dnajc30, Gm5050, Mir721, Cux1, 4933404O12Rik, Mblac1, Lamtor4, Zfp157, Pdgfa, Dnaaf5, ENSMUSG00000086873, Mir339, Gper1, Lfng, Gm43703, Iqce, Gm42504, Aimp2,
ENSMUSG00000079109, Ccz1, ENSMUSG00000093856, Smurf1, Cyp3a11, ENSMUSG00000104895, Gm43625, Polr1d, Gm43156, Tex26, Gm15997, ENSMUSG00000106674, N4bp2l1, Gm42961, ENSMUSG00000106734, Col1a2, Gm43921, Gm27018, ENSMUSG00000097669, Asns, Rnps1-ps, Glcci1, Cav2, ENSMUSG00000099244, ENSMUSG00000098570,
Wasl, Tmem229a, ENSMUSG00000043340, Gm42547, Snd1, Mir129-1, Irf5, Nrf1, Ube2h, 1700095J07Rik, ENSMUSG00000086542, Klf14, Mir29a, Podxl, Gm1401, Akr1b8, Agbl3, Gm7463, Trim24, D630045J12Rik, Klrg2, 1700025N23Rik, 8030453O22Rik, Tas2r137, Fam131b,
Gm44284, Gm44470, Zfp777, Zfp467, Gimap6, Malsu1, Pals2, Spmip4, Gm8035, C530044C16Rik, Mir148a, Hoxa1, Hotairm1, ENSMUSG00000098537, 5730596B20Rik, Hoxa9, Gm16499, ENSMUSG00000086946, Ghrhr, Pde1c, Lsm5, Avl9, Fkbp9, A530053G22Rik, Ccser1,
ENSMUSG00000097924, Hpgds, 2610300M13Rik, Gm25260, Eif2ak3, Gm23346, Thnsl2, Immt, Gm44771, St3gal5, Tmem150a, Ggcx, Sh2d6, Gm20536, ENSMUSG00000072999, Kcmf1, Suclg1, Gm44437, Gm45145, Loxl3, Dok1, Wbp1, Gm44287, Vax2os, Zfp638,
ENSMUSG00000072950, Spr-ps1, Gm44089, Gm44152, Arhgap25, Prokr1, Efcc1, Gm44210, Gp9, Cnbp, ENSMUSG00000107798, Hmces, Gm26636, Mgll, A730049H05Rik, Gm43923, ENSMUSG00000045095, Slc25a26, Suclg2, Rybp, ENSMUSG00000079224, Gxylt2, Setmar, Sumf1, Cidec,
Gm26982, Vgll4, ENSMUSG00000107994, Gm44206, Efcab12, Zfp422, 6820426E19Rik, Dcp1b, Wnk1, Ninj2, Il17ra, Gm44148, Mug5, Necap1, Clstn3, C1s1, Atn1, Gm45234, Ptms, Mir7045, Mrpl51, Ncapd2, Tnfrsf1a, Gm44190, Pzp2,
Clec2g, Gm44828, Styk1, Cdkn1b, Art4, Mgp, Lmo3, A830011K09Rik, Slco1a4, Slco1a1, ENSMUSG00000087302, Gm15499, Lmntd1, Rassf8, Mansc4, Gm15779, AU018091, Leng1, Gm15929, Tmc4, Tsen34, Mboat7, Gm24537, Isoc2b, Zfp579,
Gm45069, Zfp78, Zfp954, Gm44697, ENSMUSG00000098900, ENSMUSG00000110105, Zfp551, Zfp329, Sult2a3, Selenow, C5ar2, Arhgap35, Dact3, 9330104G04Rik, ENSMUSG00000108671, Ptgir, Psg22, Mill2, Dmpk, ENSMUSG00000108854, Mir343, Nkpd1, Relb, Bcam, Gm26600,
Gm16174, Gm44658, Zfp235, Zfp428, Pinlyp, Cxcl17, B9d2, Hnrnpul1, Cyp2a12, Numbl, Hipk4, Eid2, Supt5, ENSMUSG00000108925, Fbxo17, Lgals7, Zfp30, ENSMUSG00000093571, Syne4, ENSMUSG00000109467, Gm26935, Gapdhs, Dmkn, Ffar2, Gm29439,
Hamp, Usf2, Gm17077, Scn1b, ENSMUSG00000099536, Gm12783, Gm12778, ENSMUSG00000108732, ENSMUSG00000086631, ENSMUSG00000108333, Cebpa, Lrp3, Slc7a9, Gm30684, ENSMUSG00000101901, AW146154, Gm44816, Zfp819, Klk1b27, Aspdh, ENSMUSG00000109111, Kash5, Slc6a21, Ppfia3, Mtag2,
Gm45619, Dhdh, Bcat2, Rasip1, Mrgpra6, Prmt3, Gm29296, Tubgcp5, Peg12, Mtmr10, Gm45212, Gm20457, Apba2, Tjp1, Gm23042, Gm10974, Gm44668, ENSMUSG00000109329, Fam169b, Gm34664, ENSMUSG00000110028, ENSMUSG00000108821, Gm44758, Gm44835, ENSMUSG00000087896,
Det1, ENSMUSG00000108791, Fanci, Gm45168, Ticrr, Ngrn, Hddc3, Rps17, Gm37829, 3110040N11Rik, Gm45845, Gm45016, Gm20744, Adamtsl3, Gm44919, Efl1, Saxo2, Mex3b, Il16, Gm44993, Cemip, Nox4, Gm44704, Me3, ENSMUSG00000092071,
Gm45223, Gab2, ENSMUSG00000097749, Wnt11, Map6, Gdpd5, Kcne3, Ucp2, Or51d1, Or52s1, ENSMUSG00000052749, Trim30c, Or52h9, Or52b2, Rrp8, Ilk, Olfml1, Ric3, Trim66, Nrip3, Gm23100, Gm25636, Usp47, Rassf10, Far1,
Gm45615, Copb1, ENSMUSG00000108650, Syt17, B230311B06Rik, Vps35l, ENSMUSG00000108979, Gm44763, Pdilt, Gm25217, Sdr42e2, Slc68a2, Cdr2, Mettl9, Scnn1g, Cacng3, Gm17136, Maz, ENSMUSG00000064429, Orai3, ENSMUSG00000087530, ENSMUSG00000108696, Armc5, Mir3103, Gm43580,
Hmx2, Gm18258, Lrrc27, Gm45328, BC024386, Cdhr5, Eps8l2, Slc25a22, Gm19094, Ctsd, Lsp1, Tspan32os, Cd81, R74862, ENSMUSG00000098859, ENSMUSG00000099151, ENSMUSG00000099103, Cdkn1c, ENSMUSG00000073778, Smim38, Gm16180, Zfp358, Timm44, Cers4, Efnb2,
ENSMUSG00000040467, Col4a1, Col4a2, Naxd, Cars2, Gm15353, Mir9768, Tdrp, Gm45520, Gm21769, Defb1, Dkk4, Sfrp1, Gm45237, Kcnu1, Hgsnat, Gm31784, Zfp703, ENSMUSG00000109603, Plpbp, ENSMUSG00000091154, Gm45267, ENSMUSG00000109953, ENSMUSG00000110015, Gm45301,
Cldn23, 5430403N17Rik, Trmt9b, ENSMUSG00000110236, Frg1, Ccdc110, Cfap97, Aga, ENSMUSG00000110419, Aadat, ENSMUSG00000109797, Ddx60, Gm45418, Tll1, Klhl2, Zfp964, Homer3, ENSMUSG00000109523, Rex1bd, Gdf15, Ifi30, Map1s, Abhd8, Slc27a1, Niban3,
Jak3, Tpm4, Mir7068, Gm45705, Hmox1, Rasd2, Gm45714, Lsm6, Inpp4b, ENSMUSG00000090584, Ddx39a, Adgre5, Asf1b, Gm10644, Yju2b, Gadd45gip1, ENSMUSG00000003812, Mast1, Fbxw9, A230103J11Rik, Wdr83, Wdr83os, ENSMUSG00000074178, Zfp423, Tent4b,
Crnde, Lpcat2, ENSMUSG00000110534, ENSMUSG00000093005, Gm45774, ENSMUSG00000097194, Arl2bp, Pllp, Gins3, Ndrg4, Ces2c, ENSMUSG00000089748, Ces2g, Ces2h, Ces3a, Exoc3l, Kctd19, Hsd11b2, Atp6v0d1, ENSMUSG00000080021, Dpep2, Dus2, Ddx28, Esrp2, 1810019D21Rik,
Tango6, Vps4a, Gm16208, Tmed6, Gm38042, Atxn1l, Vac14, Il34, ENSMUSG00000085068, Exosc6, Gm24793, Cfdp1, Gm10280, Cmip, Mlycd, Necab2, Gm15898, ENSMUSG00000098560, Foxc2, Fbxo31, ENSMUSG00000074052, Zfpm1, Il17c, Rnf166, Ctu2,
Trappc2l, Galns, ENSMUSG00000097637, Tcf25, Gm45865, Fam89a, ENSMUSG00000090118, Pcnx2, Tarbp1, Gm45746, Gm10720, Gm10717, Yap1, Gm45494, Ccdc82, Phxr4, Endod1, Fut4, ENSMUSG00000111763, Zfp560, ENSMUSG00000110910, Col5a3, Shfl, Icam1, Mir199a-1,
Kank2, Dock6, Rab3d, Plppr2, Matcap2, Glb1l3, Gm31497, Kcnj1, Gm27201, Gm38346, Gm37474, Gm31871, ENSMUSG00000094676, Pate6, ENSMUSG00000098847, Gm48717, ENSMUSG00000077483, Robo3, Or10d3, Clmp, Mir125b-1, Gm28119, Gm48814, ENSMUSG00000111726, ENSMUSG00000110937,
Gm47345, C2cd2l, Rps25, Trappc4, Arcn1, Mpzl3, Gm48840, ENSMUSG00000110997, Bace1, Pts, Gm47077, Gm25558, Layn, Mir34b, Mir34c, Gm47828, Gm6980, Poglut3, Slc35f2, Snx33, Prmt2ip, Arid3b, Stoml1, ENSMUSG00000103486, Cd276,
ENSMUSG00000093473, 2010001M07Rik, Gm17853, Uaca, Gm5122, I730028E13Rik, Tle3, ENSMUSG00000074256, ENSMUSG00000111232, Coro2b, Calml4, Map2k1, Tipin, Ints14, Rbpms2, ENSMUSG00000089450, Mir190a, Polr2m, Gm27220, Mns1, Tex9, Prtg, ENSMUSG00000096559, Myo5a, Gm47723,
Gm34654, Gm47818, Gm3126, Myo6, Sh3bgrl2, Gm2109, Elovl4, Bckdhb, Gm36278, Gm48830, Tent5a, ENSMUSG00000056031, Tbx18, 9430037G07Rik, 4930524O08Rik, Gm37805, U2surp, Gm28424, ENSMUSG00000065346, Pik3cb, 1600029I14Rik, Gm37553, Gm38344, Ephb1, Gm36957,
Rab6b, Gm28305, Ackr4, Gm47000, ENSMUSG00000099773, Twf2, Dusp7, Hemk1, Gnai2, Inka1, ENSMUSG00000088955, Nicn1, Qrich1, Dalrd3, Gm49209, Cspg5, Mir8107, Nbeal2, Als2cl, Tmie, 4930520O04Rik, Crtap, Golga4, Itga9, Dlec1,
Acaa1b, Myd88, Slc22a14, Gorasp1, Ttc21a, Mobp, Ulk4, ENSMUSG00000110863, Sec22c, Ss18l2, Klhl40, Gm47108, Gm49343, Snrk, Exosc7, Zdhhc3, Ccr9, Slc6a20a, Gm17200, Gm2774, Ccr1, 2010315B03Rik, Shroom4, Usp27x, Gm14379,
Plp2, Suv39h1, Was, B630019K06Rik, Xk, Zfp182, Klhl13, Gm14523, Akap17b, Gm14541, Ube2a, Upf3b, Ndufa1, Rnf113a1, C1galt1c1, Gm14577, Gria3, ENSMUSG00000104879, Gm37564, Smarca1, Aifm1, Zfp280c, Gm15034, Frmd7, Phf6,
Hprt1, Pabir2, Etd, Rtl8b, Ints6l, Htatsf1, Cd40lg, Rbmx, Mamld1, Mtm1, Mtmr1, Zfp185, Zfp275, Dusp9, Slc10a3, Fam3a, Gab3, Gm14748, Maged1, Eda2r, Ar, Gdpd2, Snx12, Cxcr3, Ercc6l,
ENSMUSG00000082383, Cox7b, ENSMUSG00000088298, Apool, Cldn34c1, Trmt2b, Timm8a1, Armcx3, Mir7093, Nxf2, Armcx5, Tceal8, Fam199x, Rbm41, ENSMUSG00000082031, Rtl9, Mageh1, 9530051G07Rik, Ubqln2, Nbdy, ENSMUSG00000109128, Gm4997, ENSMUSG00000052157, Bclaf3, Map3k15,
Gm15243, Cdkl5, Nhs, Syap1, Vegfd, Tceanc, Gm15232, Tmsb4x, Npbwr1, ENSMUSG00000102706, Gm37275, Gm29520, Tcf24, ENSMUSG00000104025, Gm37444, Gm37412, Kcnb2, Gm37315, Gm18443, Zfp451, Gm37354, Gm28631, Gm23792, Gm37127, Gm38033,
Sema4c, ENSMUSG00000077939, Gm33533, Gm37506, Gm37135, Cracdl, Gm5099, Lonrf2, Map4k4, Slc9a4, Col3a1, ENSMUSG00000105211, Gm28151, Tmeff2, Ccdc150, Gm34066, ENSMUSG00000087022, Aox4, ENSMUSG00000099490, Gm37760, Gm28411, ENSMUSG00000089093, Gm26287, Gm37531, Gm18829,
Cyp20a1, ENSMUSG00000103822, ENSMUSG00000101188, Cd28, Ino80d, Ino80dos, Cmklr2, Adam23, ENSMUSG00000086836, ENSMUSG00000101387, Gm28818, Igfbp2, Gm29186, Catip, Prkag3, Cdk5r2, Mir375, Abcb6, ENSMUSG00000099204, Tuba4a, Ptprn, ENSMUSG00000099996, ENSMUSG00000099561, Ap1s3, Fam124b,
Col4a4, Col4a3, Gm28942, Krtap28-13, Sphkap, Gm18304, Gm16028, Sp110, Gm16094, Nucleolin, Nmur1, Nppc, Gm37485, Gm37967, Gm37447, Dgkd, Gm19582, Gm15375, Gm15370, Gm15369, Gm15368, Trpm8, Gm29538, Gm28721, ENSMUSG00000103978,
Ilkap, Gm19085, Gm29101, Mir6345, Farp2, St8sia4, B230216N24Rik, Relch, Pign, ENSMUSG00000054006, Serpinb11, Gm15391, Gm26080, Mir6346, Gm29454, ENSMUSG00000101224, ENSMUSG00000083582, Htr5b, Nckap5, Gm23734, Gm37283, Gm37163, AA986860, Gm28856, Il19,
Gm28914, ENSMUSG00000102055, Slc41a1, Nfasc, ENSMUSG00000101102, ENSMUSG00000103166, ENSMUSG00000102474, Nav1, Lad1, Pkp1, Kif21b, Gm15850, Gm26781, ENSMUSG00000104145, Gm5833, Zbtb41, Gm37777, Gm25663, Brinp3, Hmcn1, 1700025G04Rik, Nmnat2, Npl, Rgs8, Gm29529,
Acbd6, Gm28693, Gm28694, ENSMUSG00000049881, Rasal2, Gm7412, Gm37731, Gm37328, Gm38329, Gm38126, Tex50, Gm37638, 4930558K02Rik, ENSMUSG00000066752, Atp1b1, Gm32391, Gm16565, ENSMUSG00000103400, Fam78b, Gm16701, Gm37982, Mir6348, Ppox, ENSMUSG00000103983, Mir7683,
Cd48, ENSMUSG00000103083, Gm37145, Cfap45, Grem2, Gm15423, Gm26801, Gm38300, Kif26b, Gm24405, Mir6904, ENSMUSG00000104202, Pycr2, Degs1l, Enah, Susd4, Tlr5, Gm38332, ENSMUSG00000104419, 1700112H15Rik, Gm38358, Mir1981, ENSMUSG00000088562, Mir194-1, 2010103J01Rik,
Gm52958, Slc30a10, Gm38268, Tgfb2, Gm29491, Gm20203, ENSMUSG00000103653, Irf6, Gm37674, Cd34, Zbtb2, Gm21321, B430219N15Rik, Gm24374, Epm2a, Aig1, Gm24343, Gm48844, ENSMUSG00000111888, Hebp2, Il20ra, Map7, Raet1e, H60b, Taar1,
Med23, Hey2, ENSMUSG00000111876, Lama4, ENSMUSG00000111358, Slc60a2c, ENSMUSG00000111108, Mical1, Armc2, 1700016J18Rik, Rps19-ps11, Gm48065, D030045P18Rik, Gm47017, Lilrb4a, Rps19-ps10, Fam184a, Tbc1d32, Edar, Spock2, Chst3, Cdh23, ENSMUSG00000093573, Tbata, Gm28447

Transcription factor: Nr3c1 (nuclear receptor subfamily 3, group C, member 1)
